Organism: Homo sapiens
Source: Gene Ontology annotations
Aspect: molecular function
Evidence codes: IDA direct assay; IEA electronic annotation

Genes annotated directly (1):
- FA2H: enables, IDA PMID:15337768; IEA

GO term: free fatty acid 2-hydroxylase activity
Catalysis of the reaction: a 1,2-saturated fatty acid + 2 Fe(II)-[cytochrome b5] + 2 H+ + O2 = a (R)-2-hydroxy fatty acid + 2 Fe(III)-[cytochrome b5] + H2O. Note that the substrate is a free fatty acid, not a fatty acyl chain within a sphingolipid.
Identifier: GO:0120520
Parent terms: is a fatty acid 2-hydroxylase activity
